Organism: Mus musculus
Source: Alliance of Genome Resources disease annotations
Evidence codes: IEA electronic annotation

Associated genes (1):
- Cdin1 (CDAN1 interacting nuclease 1): implicated via orthology, IEA based on CDIN1 (Hsa)

Disease: congenital dyserythropoietic anemia type Ib
A congenital dyserythropoietic anemia type I that has material basis in homozygous or compound heterozygous mutation in the C15ORF41 gene on chromosome 15q14.
Identifier: DOID:0111397
Synonyms: CDAN1B; CDA, type Ib; CDIN1-RELATED CONDITION; CONGENITAL DYSERYTHROPOIETIC ANEMIA TYPE TYPE 1B
Parent terms: is a autosomal recessive disease; is a congenital dyserythropoietic anemia type I
